ganglioglioma
Rattus norvegicus, Rat Genome Database disease ontology annotations

A cell type benign neoplasm that has material basis in glial-type cells.

Identifier: DOID:5078
Synonyms: adult ganglioglioma; Benign Ganglioglioma; benign gangliogliomas; childhood ganglioglioma; CNS ganglioglioma; gangliogliomas
Parent terms: is a low grade glioma
Evidence codes: ISO sequence orthology

Genes annotated directly (2):
- Braf (B-Raf proto-oncogene, serine/threonine kinase): ISO from ClinVar PMID:12068308
- H3f3a (H3.3 histone A): ISO from ClinVar PMID:22286061
